positive regulation of endothelial cell proliferation
Homo sapiens, Harmonizome dataset GO Biological Process Annotations 2025

Any process that activates or increases the rate or extent of endothelial cell proliferation. (Gene Ontology, GO_0001938)

Link: http://amigo.geneontology.org/amigo/term/GO:0001938
Set type: biological process
Association: gene-biological process associations from curated gene annotations
Measurement: association by literature curation

Genes (71):
ANG MDK STAT5A LRG1 APLN FGFBP1 HIF1A IGF2 PDPK1 NRP2 GATA2 NR4A1 ADAM17 PDCD6 ITGB3 GDF2 THBS4 HMOX1 CLSTN1 CCL11 KDR SEMA5A TGFBR1 MYDGF NRP1
HTR2B NRAS HMGB2 CCL24 ECM1 MIA3 PRKD2 CDH13 PRKD1 CCL26 NRARP EGFL7 EGF EMC10 PDGFB PRKCA HMGB1 PROX1 AKT3 VEGFB SIRT6 F3 AGGF1 EGR3 APLNR
AKT1 ZNF580 JCAD SCG2 PLCG1 FGF13 VEGFA DAND5 ITGA4 APELA VASH2 PDCL3 SIRT1 FGFR1 PLXNB3 TEK AGTR1 WNT5A TNFSF12 FLT4 PPP1R16B
